MPO Gene-Phenotype Associations
Organism: Mus musculus (genes given as human orthologs)
Source: Harmonizome
observed phenotypes of transgenic mice collected from mouse phenotyping studies

abnormal urine aldosterone level: ACE, AGT, CYP11B2
  any change in the urine amount of the hormone that is secreted by the adrenal cortex and regulates sodium conservation and potassium secretion in the distal renal tubule (Mammalian Phenotype Ontology, MP_0011539)
decreased ventral ectodermal ridge size: TBXT, WNT3A
  reduced size of the morphologically distinct group of ectodermal cells that serves as an important signaling center in the mouse tail-bud following completion of gastrulation, and contains progenitor cells that contribute to the ventral midline ectoderm of the tail (Mammalian Phenotype Ontology, MP_0012714)
decreased renal plasma flow rate: AGTR2, CYBB, MAS1, RGS4, TNS1
  less than the normal volume of plasma passing through the kidney per unit time (Mammalian Phenotype Ontology, MP_0005526)
increased surfactant secretion: ADGRF5, HOPX
  greater production or release from pneumocytes of surfactant, a phospholipid present in the lungs that controls surface tension in the alveoli (Mammalian Phenotype Ontology, MP_0010992)
abnormal bone collagen fibril morphology: BGN, PRDM5, SUCO
  Any structural anomaly of the connective tissue bundles in the extracellular matrix of bone tissue that are composed of collagen, and play a role in tissue strength and elasticity. (Human Phenotype Ontology, HP_0011862)
absent amacrine cells: GDF11, PTF1A, RORB
  absence of the amacrine cells, which constitute one of the three types of interneurons found in the inner nuclear layer of the mature retina; they integrate, modulate, and interpose a temporal domain in the visual message presented to the retinal ganglion cells, with which they synapse in the inner plexiform layer (Mammalian Phenotype Ontology, MP_0006095)
enhanced nmda-mediated synaptic currents: CACNB3, DLGAP3, EPS8, MAPK8IP2, SLC6A9
  increase in the measured amplitude, current density or duration of response to stimulation of NMDA receptors (Mammalian Phenotype Ontology, MP_0003234)
abnormal laryngeal mucosa goblet cell morphology: SPDEF
  any structural anomaly of the epithelial cells lining the larynx, which produce mucins (Mammalian Phenotype Ontology, MP_0002241)
increased level of surface class i molecules: ERAP1
  greater than normal expression of major histocompatibility complex class I molecules at the cell surface (Mammalian Phenotype Ontology, MP_0001840)
abnormal purkinje cell migration: POMK
  any anomaly in the movement of immature Purkinje cells from the ventricular zone of the fourth ventricle along radial glial cells to the forming Purkinje cell layer during development of the cerebellar cortex (Mammalian Phenotype Ontology, MP_0010008)
optic nerve cupping: SLC1A3
  concave shape of the nerve often as a result of the force of pressure from glaucoma (Mammalian Phenotype Ontology, MP_0005497)
adrenal gland cyst: IGF2, SPTBN1
  presence of fluid-filled usually benign growths in the adrenal gland (Mammalian Phenotype Ontology, MP_0013309)
decreased cajal-retzius cell number: KIT, NEUROG2, PRX, PSEN1, TP73
  reduced number of the distinct population of large, bipolar cells, distributed in a continuous band along the marginal zone of the cortex extending to the molecular layer of the dentate gyrus (Mammalian Phenotype Ontology, MP_0008031)
absent malleus manubrium: TSHZ1
  absence of the handle of the malleus (Mammalian Phenotype Ontology, MP_0008377)
absent intersomitic vessels: ADAM10, MIB1, OVOL2, POFUT1, POGLUT1, PTPRB
  absence of the primary blood vessel sprouts that originate from the dorsal aorta and posterior cardinal vein and align dorsoventrally at the myotomal boundaries between somites (Mammalian Phenotype Ontology, MP_0012254)
abnormal nonmotile primary cilium physiology: PKD1
  any functional anomaly of a primary cilium which contains a variable array of axonemal microtubules but does not contain molecular motors; nonmotile primary cilia are found on many different cell types and function as sensory organelles that concentrate and organize sensory signaling molecules (Mammalian Phenotype Ontology, MP_0013211)
decreased circulating thyroid-stimulating hormone level: CGA, DIO3, PROP1, TRH, VGF
  reduced amount in the blood of the hormone that stimulates the growth and function of the thyroid gland (Mammalian Phenotype Ontology, MP_0005119)
increased respiratory mucosa goblet cell number: CFTR, HOXA5, IL4R, RELB
  greater number of the cells of the respiratory epithelial lining that produce and secrete mucins (Mammalian Phenotype Ontology, MP_0010861)
increased ly6c low monocyte number: BACH2
  increase in the number of monocytes that express low levels of Ly6C and low MHC class II that represent a subset of patrolling monocytes (Mammalian Phenotype Ontology, MP_0013025)
opacity of vitreous body: ASXL1, BMP4, CDKN2A, KAT14, GSK3A, TP53
  the transparent gel filling the inner portion of the eyeball between the lens and retina becomes cloudy and impervious to light (Mammalian Phenotype Ontology, MP_0002700)
partial atrioventricular septal defect: BMP4
long radius: FGFR3, SOCS2
  increased length of the short bone of the lateral forearm (Mammalian Phenotype Ontology, MP_0008951)
abnormal lipoprotein lipase activity: ABHD12, ANGPTL3, ANGPTL4, LMF1, LPIN1
  anomaly in the ability to catalyze the reaction: triacylglycerol + H2O = diacylglycerol + a carboxylate (Mammalian Phenotype Ontology, MP_0011577)
abnormal enterocyte cell number: CLDN15, MAD2L2, NKX2-3, SAV1, TCF7L2, TP73
  deviation from the normal numbers of enterocytes (Mammalian Phenotype Ontology, MP_0000481)
increased fibroma incidence: APC, CDKN2A, NF1, NF2
  greater than the expected number of a benign tumor of fibrous or fully developed connective tissue, in a specific population in a given time period (Mammalian Phenotype Ontology, MP_0003580)
abnormal ciliary ganglion morphology: NRTN, OTX2, PHOX2B
  any structural anomaly of the parasympathetic ganglia in the orbit behind the eye that receives preganglionic innervation through the oculomotor nerve (Mammalian Phenotype Ontology, MP_0004990)
abnormal hippocampal fornix morphology: EMX2, ITSN1, MAPK8IP3
  any structural anomaly of the compact, white, heavily myelinated fiber bundle arising from the Ammon horn of the hippocampus in each cerebral hemisphere and projecting to the hypothalamus and the mammillary body (Mammalian Phenotype Ontology, MP_0003006)
abnormal iris stromal pigmentation: MITF
  any anomaly in the coloring of the framework of the iris (Mammalian Phenotype Ontology, MP_0005541)
abnormal urine enzyme level: BLOC1S6, LYST
  any change in the level of enzymes in the urine (Mammalian Phenotype Ontology, MP_0001760)
abnormal atrioventricular bundle morphology: FGFR2, TBX5
  any structural anomaly of the specialized cardiac muscle fibers that originates in the atrioventricular node and extends into the ventricle (Mammalian Phenotype Ontology, MP_0004117)
